Relations of Homo sapiens COL2A1 in curated interaction databases, through Pathway Commons

COL2A1 interacts with AGR2 (BioGRID) [PMID 30575818]; ANXA5 (BioGRID/HPRD) [PMID 1397263]; BGN (HPRD) [PMID 2059554]; BMP2 (BioGRID/HPRD) [PMID 10085302]; C1QA (HPRD) [PMID 8778019]; C1QC (BioGRID) [PMID 33961781]; C1QTNF1 (BioGRID) [PMID 33961781]; C1QTNF2 (IntAct/BioGRID) [PMID 26186194, 28514442, 33961781]; C1QTNF9 (IntAct/BioGRID) [PMID 26186194, 28514442, 33961781]; C1QTNF9B (BioGRID) [PMID 33961781]; CASP6 (IntAct) [PMID 32814053]; CD36 (HPRD) [PMID 9334230]; CHAD (HPRD) [PMID 11445564]; CHODL (BioGRID) [PMID 33961781]; CNPY2 (IntAct/BioGRID) [PMID 28514442, 33961781]; COCH (IntAct) [PMID 19013156]; COL1A1 (IntAct) [PMID 26848503]; COL4A1 (HPRD) [PMID 9334230]; COL4A2 (HPRD) [PMID 9334230]; COL6A1 (HPRD) [PMID 1544908, 9334230]; COL8A1 (BioGRID) [PMID 33961781]; COL8A2 (BioGRID) [PMID 26186194, 28514442, 33961781]; COL9A1 (IntAct/BioGRID) [PMID 11724554, 26186194, 28514442, 33961781]; COL9A2 (HPRD) [PMID 11724554]; COL9A3 (HPRD) [PMID 11724554].
COL2A1 interacts with COLGALT2 (IntAct/BioGRID) [PMID 28514442, 33961781]; COMP (HPRD) [PMID 9685393]; COQ8A (IntAct) [PMID 32814053]; DDR1 (HPRD) [PMID 9659900]; FGF7 (HPRD) [PMID 11973338]; FGFR3 (IntAct) [PMID 32814053]; FKBP9 (IntAct/BioGRID) [PMID 28514442, 33961781]; FN1 (HPRD) [PMID 3997552, 9334230]; GRIN2C (IntAct) [PMID 32814053]; GSN (IntAct) [PMID 32814053]; HIP1 (IntAct) [PMID 32814053]; HLA-DRA (BIND) [PMID 9354468]; HTRA1 (HPRD) [PMID 15101818]; HYAL1 (IntAct/BioGRID) [PMID 21988832]; ITGA2B (BioGRID/HPRD) [PMID 7520045, 10772239]; KEAP1 (IntAct/BioGRID) [PMID 32296183]; LAIR2 (BioGRID) [PMID 33961781]; LAMP2 (IntAct) [PMID 32814053]; LOXL4 (HPRD) [PMID 11292829]; MAG (BioGRID/HPRD) [PMID 2446864]; MATN1 (HPRD) [PMID 10196235]; MMP1 (HPRD) [PMID 8609233]; MMP13 (HPRD) [PMID 8609233]; MMP2 (IntAct/BioGRID) [PMID 28514442, 33961781]; MMP9 (IntAct/BioGRID) [PMID 28514442, 33961781].
COL2A1 interacts with NXPH2 (BioGRID) [PMID 33961781]; OSCAR (BioGRID) [PMID 33961781]; P4HA1 (BioGRID) [PMID 33961781]; PCOLCE (HPRD) [PMID 12393877]; PDGFA (BioGRID) [PMID 8900172]; PDGFB (BioGRID) [PMID 8900172]; PDIA2 (BioGRID) [PMID 12485997]; PKD1 (BioGRID/HPRD) [PMID 11406351]; PLOD1 (IntAct/BioGRID) [PMID 28514442, 33961781]; PRELP (BioGRID/HPRD) [PMID 11847210]; PRPF40A (IntAct) [PMID 32814053]; RAF1 (BioGRID) [PMID 36244648]; RELA (IntAct/BioGRID) [PMID 21988832]; RPL36AL (BioGRID) [PMID 33961781]; SPARC (HPRD) [PMID 2745554]; TGFB1 (BioGRID/HPRD) [PMID 10085302]; TGFBI (HPRD) [PMID 9061001]; THBS1 (BioGRID/HPRD) [PMID 3571333]; TNFRSF10A (HPRD) [PMID 9811967]; UBQLN1 (IntAct) [PMID 32814053]; USP48 (BioGRID) [PMID 36607699].
COL2A1 is in a complex with COL11A1 (IntAct) [PMID 1916105, 14681455, 17876790]; COL11A2 (IntAct) [PMID 1916105, 14681455, 17876790].